BHLHE23 (basic helix-loop-helix family member e23)
Homo sapiens, ChEA3 tissue library, other lower GI

Content: genes co-expressed with the factor in samples of this tissue

Co-expressed genes (300):
CTD-2533K21.1, RP11-66B24.3, RP11-536C10.11, AP000350.7, CRB3P1, BRWD1P1, OR7L1P, NF1P3, BAGE5, DNM1P49, KRT125P, NPS, RP11-114H7.3, RP11-21I4.4, RP11-244C20.2, RP11-2L13.1, SEPTIN7P4, TTC39CP1, CTD-2060F24.1, RP11-747E23.1, MTCYBP5, CTD-2132H18.3, DDX6P1, RP11-753E22.2, RP11-328L11.1,
ELOCP20, RP11-312B18.1, RPS16P8, TMT1AP1, DEFB115, LL22NC03-102D1.16, IGLCOR22-1, CTD-2351A8.1, RP5-905H7.7, CTD-2651C21.3, RP3-431C21.1, AC004987.10, AC005777.3, AC008834.2, CDK2AP2P3, CYCSP17, CYCSP43, CYP2C59P, RP11-326K13.2, RP11-617O8.1, RP11-651J20.1, RSL24D1P4, TRAPPC2P4, BP-2168N6.3, RAB28P4,
RP11-64C12.9, CTD-2132H18.5, XXBAC-BPG299F13.15, AC009477.7, AC009500.2, AC018880.1, ARAFP3, BCAS2P3, BOLA3P2, C1QL1P1, CBX1P5, CTB-10G5.1, CTD-3187F8.12, FTLP18, KRTAP13-5P, KRTAP20-1, LELP1, MAGEB6B, MORF4L1P6, MTND5P41, NMS, NTF6B, OR10AF1P, OR12D1, OR1M4P,
OR4A16, OR4A45P, OR4K12P, OR4K3, OR4K4P, OR5M1, OR6C7P, OR7C2, PCNPP2, PGBD4P4, PSMB7P1, RP1-52J10.9, RP11-1109M24.15, RP11-113D6.3, RP11-162D9.1, RP11-204E4.4, RP11-286H14.2, RP11-323C15.1, RP11-38O14.6, RP11-419N10.6, RP11-463J7.3, RP11-496I2.4, RP11-521P1.1, RP11-56P9.4, RP11-712C7.2,
RP11-81B23.1, RP11-93B21.1, RP13-177J6.4, RP4-657M3.2, RP4-800O15.3, RP5-1014O16.1, RPS27P5, TBC1D3P7, TP53TG3HP, UBE2V1P12, VN1R69P, VN1R70P, VN1R79P, VN1R32P, CTD-2396E7.7, MTND2P20, RP4-552O12.1, AC010731.4, KRTAP4-2, OR52E1, RP11-313I2.10, TRIM60P16, TRIM77, OR51C4P, RANP7,
VN1R33P, HIGD1AP12, RP11-598D12.5, ZNF736P10Y, RP11-463C8.5, AC083760.1, SOX5P1, SDR42E1P1, MTCO3P7, RP11-107P7.6, HSPA8P20, OR5M14P, RP1-90J4.3, RP11-1217F2.18, RP11-163O19.16, RP11-370I10.4, TPRKBP1, RP11-432M8.19, HSPA8P17, OR4C9P, ABC12-47043100G14.2, ABC8-43014700C16.1, ABC9-43961700F1.1, ABHD17AP7, AC004074.4,
AC004866.1, AC004911.2, AC005042.1, AC005176.3, AC005626.3, AC006070.12, AC006133.3, AC006335.10, AC006335.6, AC006366.3, AC006499.9, AC006548.26, AC006989.2, AC007274.2, AC007274.5, AC007322.1, AC007322.3, AC007322.5, AC007322.7, AC007742.3, AC007967.3, AC008173.1, AC008622.1, AC008641.1, AC008746.9,
AC008984.5, AC009121.1, AC009161.1, LINC03052, AC009237.4, AC009237.6, AC009480.4, AC009491.1, AC009892.2, AC009945.4, AC009947.2, AC009947.5, AC009969.1, AC010086.5, AC010141.4, AC010141.6, AC010141.8, AC010154.2, AC010468.3, AC010518.2, AC010518.3, AC011233.2, AC011380.1, AC012078.2, AC012363.1,
AC013403.13, AC013442.1, AC015818.6, AC016734.1, AC017019.1, AC017080.1, AC018880.2, AC018892.8, AC018902.1, AC022210.1, AC023274.4, AC026449.1, AC027124.3, AC037482.2, AC053503.2, AC055866.1, AC063956.1, AC063956.2, AC069157.1, AC069499.1, AC073130.2, AC073143.1, AC073987.2, AC074033.1, AC078974.2,
AC079150.2, AC079907.1, AC083939.1, AC087499.8, AC087651.2, AC090955.5, AC091304.1, AC092578.1, AC097463.2, AC097499.2, AC098784.1, AC103563.3, AC103563.6, AC104581.1, AC105009.1, AC105443.2, AC106883.1, AC107399.1, AC109638.1, AC112719.1, AC114755.2, AC114814.2, AC126407.1, AC127391.3, AC133104.2,
AC136352.1, AC137675.1, AC139712.1, AC140725.8, ACTR3BP6, AE000659.41, AF196972.10, AF228730.5, AF254982.2, AF277315.19, AGPAT5P1, AKR1B1P4, AL031601.4, AL049872.1, AL050303.12, AL133475.1, AL135842.1, AL138751.1, AL158839.1, AL162151.3, AL162426.1, AL356135.1, AP000350.8, AP000351.4, AP000457.2,
AP001342.1, AP001888.1, AP006288.1, ARF4P3, ARL2BPP10, ART2BP, ATG4AP1, ATP6V0E1P4, B3GNTL1P2, B4GALNT2P1, BOD1P2, BPY2DP, BRK1P2, BTG4P1, BX682235.1, C2orf69P4, CA5AP1, CCDC166, CCDC34P1, CDRT15P2, CDY12P, CDY13P, CDY14P, CDY15P, CDY17P
